# MSGN1 (mesogenin 1)

Organism: Homo sapiens
Source: ChEA3 tissue library, brain
Content: genes co-expressed with the factor in samples of this tissue

Co-expressed genes (300):
RP11-428G5.1, TRAJ23, KLHL38, CHIAP1, EIF4BP1, HCG4, AC138647.1, CCRL2, GIMAP7, PHOSPHO1, ERLN, AADAC, KRT8P26, RASAL3, PYDC1, BTBD16, CORO7-PAM16, HRCT1, CLIC3, TSPAN8, ALOX12B, RP11-369J21.13, NINJ2, SFTPC, GLP2R,
ITLN1, HLA-H, NIPAL4, AC129492.1, SLC6A19, PLIN4, LCN8, MTND4P16, GIMAP8, TMEM204, CSNK1A1L, RAI2, RP11-23J9.6, SLC38A8, HTR1E, RP11-1134I14.4, AL513122.2, TMEM221, METTL27, SLC26A3, HEPN1, RP11-162P23.2, SGK2, PCDHGA9, RP1-128M12.3,
TRAF1, PEPD, C3orf18, HSPB2-C11orf52, FAXDC2, AP002884.2, SSTR3, CYP27A1, MAL, MATN3, ANKRD2, PEDS1-UBE2V1, ALDOB, MOB3C, OTOS, EGFL7, ISG20, LGR5, ACOT4, ARMC12, TMEM171, HLA-DMB, GGTA1P, FCRLA, NTSR2,
TICAM1, CLDN5, RAMP1, CALHM6, MMEL1, TPPP3, ASPRV1, MYO1A, SLC25A1P5, GALR3, TUBA3D, GRHPR, KRT13, REG4, RP11-497H16.8, VILL, TESK2, FNTB, SMOX, POLRMTP1, ST13P2, ALDH4A1, DOHH, SLC25A39, MAG,
HMGB3P22, P2RX5, UBL4A, TMC6, PNMA5, RAB33A, TSPAN1, ANKRD65, MUC2, ECRG4, SLC33A2, PORCN, NKG7, CALHM2, CLPP, GPA33, MVK, TMBIM1, CCDC69, CR1L, CTD-3074O7.11, SEMA3B, ICAM2, USH1C, DGLUCY,
FPGS, PPP1R14A, ANGEL1, SLC67A1-AS, ME3, GUK1, CEP72, DUSP15, POR, ARRDC2, DBNDD2, ENPP6, CTD-2554C21.1, SLC31A2, NDUFB8, HCST, SMIM5, KLK6, HAUS4, ST3GAL3, MARCHF10, NAPRT, HIGD1B, PCDHGC5, PGAM2,
PCDHB4, DPF2, ACSM5, REG1A, RAMP2, SYK, ADIRF, EML3, RP11-438J1.1, RGR, TMEM125, GJB1, PCIF1, IDH2, TYROBP, AKR7A2, ELL3, IL2RB, SLC5A9, DUOX1, N4BP3, GET4, RP11-296E7.1, AP000347.4, TMIE,
OLFM4, APOD, SDHAF1, CBR1, H2BP1, HSPB8, TSC22D3, RGCC, NACAD, TREM2, IL23A, FOLR2, RNASE1, VASN, PNP, COMTD1, ARL2, BCL3, TMEM219, IL34, PEX10, TEX264, PCDHB7, SPSB3, TRAC,
KLHL21, HDAC11, COPE, ATP5F1D, ACSL5, ESR1, DHCR7, WDR83OS, SPRN, FRG1EP, AAMP, HMG20B, ZNF454, TESK1, ELOVL1, SHARPIN, AMOTL2, SYVN1, PDRG1, ADIPOR1, PSMB8, SCNN1D, GPR62, SPINT2, NME3,
AGT, COL9A2, GS1-114I9.3, UBXN11, WDR86, SLC41A3, PSEN2, FAM216B, PEX16, MYBBP1A, NENF, CYB5R2, FAM174C, COL4A3, SYNGR2, CYP2U1, CDK20, AC104451.2, PPIL2, FCER1G, CASQ1, HPS1, RHOG, NDUFV1, COG8,
FIS1, ATP6AP1, COX5BP6, FAM178B, DEF8, DNASE1L1, NPEPL1, WDR25, RP11-325O24.5, RP11-599B13.6, SCAND1, PPL, VSIR, UBTFL9, DNASE2, WDR81, PADI2, PLAAT3, LAYN, RP11-863K10.4, DUSP1, UBXN10, ABHD14A, EVPL, KANK1,
IFI30, JMJD7, PARP10, SSTR1, NDUFS7, TSSC4, PYCR3, DNAJB12, ZNF408, TMEM117, SPACA9, ADGRG7, MPG, WDR45, ERMARD, SLC38A5, KRT6A, RP5-1052I5.2, FOLH1, COX4I1, NDST1, SLC6A9, RP11-108M9.5, CYCSP30, PLEKHJ1
